TP63 (tumor protein p63) (part 5 of 5)
Homo sapiens, TFLink, small- and large-scale evidence

Targets, continued:
SPHK2, SPHKAP, SPI1, SPIB, SPICE1, SPIDR, SPIN1, SPIN2A, SPIN2B, SPIN4, SPINDOC, SPINK1, SPINK13, SPINK2, SPINK4, SPINK5, SPINK6, SPINK8, SPINK9, SPINT1, SPINT2, SPIRE1, SPIRE2, SPMAP2, SPMAP2L,
SPMIP10, SPMIP3, SPMIP4, SPMIP5, SPMIP6, SPMIP8, SPN, SPNS1, SPNS2, SPNS3, SPO11, SPOCD1, SPOCK1, SPOCK2, SPOCK3, SPON1, SPON2, SPOP, SPOPL, SPOUT1, SPP1, SPPL2A, SPPL2B, SPPL2C, SPPL3,
SPR, SPRED1, SPRED2, SPRED3, SPRING, SPRR1B, SPRR4, SPRTN, SPRY1, SPRY2, SPRY4, SPRYD3, SPRYD4, SPRYD7, SPSB1, SPSB2, SPSB3, SPSB4, SPTA1, SPTAN1, SPTB, SPTBN1, SPTBN2, SPTBN4, SPTBN5,
SPTLC1, SPTLC2, SPTSSA, SPTSSB, SPTY2D1, SPX, SQLE, SQOR, SQSTM1, SRA1, SRBD1, SRC, SRCAP, SRCIN1, SRD5A1, SRD5A2, SRD5A3, SREBF1, SREBF2, SREK1, SREK1IP1, SRF, SRFBP1, SRGAP1, SRGAP3,
SRI, SRL, SRM, SRMS, SRP14, SRP19, SRP54, SRP68, SRP72, SRP9, SRPK1, SRPK2, SRPK3, SRPRA, SRPRB, SRPX, SRPX2, SRR, SRRD, SRRM1, SRRM2, SRRM3, SRRM4, SRRM5, SRRT,
SRSF1, SRSF10, SRSF11, SRSF2, SRSF3, SRSF4, SRSF5, SRSF6, SRSF7, SRSF8, SRSF9, SRXN1, SS18, SS18L1, SS18L2, SSB, SSBP1, SSBP2, SSBP3, SSBP4, SSC4D, SSC5D, SSH1, SSH2, SSH3,
SSNA1, SSPN, SSPOP, SSR1, SSR2, SSR3, SSR4, SSRP1, SSTR1, SSTR3, SSTR5, SSU72, SSUH2, SSX2IP, ST13, ST14, ST18, ST20, ST3GAL1, ST3GAL2, ST3GAL3, ST3GAL4, ST3GAL5, ST3GAL6, ST6GAL1,
ST6GAL2, ST6GALNAC1, ST6GALNAC2, ST6GALNAC3, ST6GALNAC4, ST6GALNAC6, ST7, ST7L, ST8SIA1, ST8SIA2, ST8SIA4, ST8SIA5, STAB1, STAB2, STAC, STAC2, STAG1, STAG2, STAG3, STAM, STAM2, STAMBP, STAMBPL1, STAP2, STAR,
STARD10, STARD13, STARD3, STARD3NL, STARD4, STARD5, STARD6, STARD7, STARD8, STARD9, STAT1, STAT2, STAT3, STAT5A, STAT5B, STAT6, STATH, STAU1, STAU2, STBD1, STC2, STEAP1, STEAP1B, STEAP2, STEAP3,
STEAP4, STIL, STIM1, STIM2, STIMATE, STIMATE-MUSTN1, STING1, STIP1, STK10, STK11, STK11IP, STK16, STK17A, STK17B, STK24, STK25, STK26, STK3, STK31, STK32A, STK32B, STK32C, STK33, STK35, STK36,
STK38, STK38L, STK4, STK40, STKLD1, STMN1, STMN3, STMP1, STN1, STOM, STOML1, STOML2, STON1, STON2, STOX1, STOX2, STPG1, STPG3, STRA6, STRADA, STRADB, STRBP, STRC, STRIP1, STRIP2,
STRN, STRN3, STRN4, STT3A, STT3B, STUB1, STUM, STX10, STX11, STX12, STX16, STX16-NPEPL1, STX17, STX18, STX19, STX1A, STX1B, STX2, STX3, STX4, STX5, STX6, STX7, STX8, STXBP1,
STXBP2, STXBP3, STXBP4, STXBP5, STXBP5L, STXBP6, STYK1, STYX, STYXL1, SUB1, SUCLA2, SUCLG1, SUCLG2, SUCNR1, SUCO, SUDS3, SUFU, SUGCT, SUGP1, SUGP2, SUGT1, SULF1, SULF2, SULT1A1, SULT1A2,
SULT1B1, SULT1C4, SULT1E1, SULT2A1, SULT2B1, SULT4A1, SULT6B1, SUMF1, SUMF2, SUMO1, SUMO2, SUMO3, SUN1, SUN2, SUN3, SUPT16H, SUPT20H, SUPT3H, SUPT4H1, SUPT5H, SUPT6H, SUPT7L, SUPV3L1, SURF1, SURF2,
SURF4, SURF6, SUSD1, SUSD2, SUSD3, SUSD4, SUSD5, SUSD6, SUV39H1, SUV39H2, SUZ12, SV2A, SV2B, SV2C, SVBP, SVEP1, SVIL, SVIP, SVOP, SWAP70, SWI5, SWSAP1, SWT1, SYAP1, SYBU,
SYCE1, SYCE1L, SYCE2, SYCE3, SYCN, SYCP2, SYCP2L, SYCP3, SYDE1, SYDE2, SYK, SYMPK, SYN1, SYN2, SYN3, SYNC, SYNCRIP, SYNDIG1, SYNE1, SYNE2, SYNE3, SYNE4, SYNGAP1, SYNGR1, SYNGR2,
SYNGR3, SYNGR4, SYNJ1, SYNJ2, SYNM, SYNPO, SYNPO2, SYNPO2L, SYNPR, SYNRG, SYP, SYPL1, SYS1, SYS1-DBNDD2, SYSRN, SYT1, SYT10, SYT12, SYT13, SYT14, SYT15, SYT16, SYT17, SYT2, SYT5,
SYT6, SYT7, SYT8, SYT9, SYTL1, SYTL2, SYTL4, SYVN1, SZRD1, SZT2, TAB1, TAB2, TAB3, TAC1, TAC3, TAC4, TACC1, TACC2, TACC3, TACO1, TACR1, TACR2, TACSTD2, TADA1, TADA2B,
TADA3, TAF1, TAF10, TAF11, TAF12, TAF13, TAF15, TAF1A, TAF1B, TAF1C, TAF1D, TAF2, TAF3, TAF4, TAF4B, TAF5, TAF5L, TAF6, TAF6L, TAF7, TAF7L, TAF8, TAF9, TAF9B, TAFA2,
TAFA3, TAFA4, TAFA5, TAFAZZIN, TAGLN, TAGLN2, TAGLN3, TALDO1, TAMALIN, TAMM41, TANC1, TANC2, TANGO2, TANGO6, TANK, TAOK1, TAOK2, TAOK3, TAP1, TAP2, TAPBP, TAPBPL, TAPT1, TARBP1, TARBP2,
TARDBP, TARS1, TARS2, TARS3, TAS1R1, TAS1R3, TAS2R1, TAS2R14, TAS2R19, TAS2R30, TAS2R41, TASOR, TASOR2, TAT, TATDN1, TATDN2, TATDN3, TAX1BP1, TAX1BP3, TBC1D1, TBC1D10A, TBC1D10B, TBC1D10C, TBC1D12, TBC1D13,
TBC1D14, TBC1D15, TBC1D16, TBC1D17, TBC1D19, TBC1D2, TBC1D20, TBC1D22A, TBC1D22B, TBC1D23, TBC1D24, TBC1D25, TBC1D29P, TBC1D2B, TBC1D30, TBC1D31, TBC1D32, TBC1D3H, TBC1D4, TBC1D5, TBC1D7, TBC1D8, TBC1D9, TBC1D9B, TBCA,
TBCB, TBCC, TBCCD1, TBCD, TBCE, TBCEL, TBCK, TBK1, TBKBP1, TBL1X, TBL1XR1, TBL1Y, TBL2, TBL3, TBP, TBPL1, TBPL2, TBR1, TBX1, TBX10, TBX15, TBX18, TBX19, TBX2, TBX20,
TBX21, TBX3, TBX4, TBX5, TBX6, TBXA2R, TBXAS1, TBXT, TC2N, TCAF1, TCAIM, TCAP, TCEA1, TCEA2, TCEA3, TCEAL3, TCEAL4, TCEAL5, TCEANC, TCEANC2, TCERG1, TCERG1L, TCF12, TCF15, TCF19,
TCF20, TCF24, TCF25, TCF3, TCF4, TCF7, TCF7L1, TCF7L2, TCFL5, TCHP, TCIM, TCIRG1, TCL1A, TCN1, TCN2, TCOF1, TCP1, TCP11, TCP11L1, TCP11L2, TCTA, TCTN1, TCTN2, TCTN3, TDG,
TDH, TDP1, TDP2, TDRD1, TDRD10, TDRD12, TDRD15, TDRD3, TDRD6, TDRD7, TDRD9, TDRKH, TDRP, TEAD1, TEAD2, TEAD3, TEAD4, TEC, TECPR1, TECPR2, TECR, TEDC1, TEDC2, TEF, TEFM,
TEK, TEKT1, TEKT2, TEKT3, TEKT4, TEKTIP1, TEKTL1, TELO2, TEN1, TENM2, TENM3, TENM4, TENT2, TENT4A, TENT4B, TENT5A, TENT5B, TENT5C, TEP1, TEPSIN, TERF1, TERF2, TERF2IP, TERT, TES,
TESC, TESK1, TESK2, TESMIN, TET1, TET2, TET3, TEX10, TEX101, TEX12, TEX14, TEX15, TEX19, TEX2, TEX22, TEX26, TEX261, TEX264, TEX28, TEX29, TEX30, TEX38, TEX46, TEX48, TEX54,
TEX55, TEX9, TF, TFAM, TFAP2A, TFAP2C, TFAP2E, TFAP4, TFB1M, TFB2M, TFCP2, TFCP2L1, TFDP1, TFDP2, TFE3, TFEB, TFEC, TFF3, TFG, TFIP11, TFPI, TFPI2, TFPT, TFR2, TFRC,
TG, TGDS, TGFA, TGFB1, TGFB1I1, TGFB2, TGFB3, TGFBI, TGFBR1, TGFBR2, TGFBR3, TGFBR3L, TGFBRAP1, TGIF1, TGIF2, TGIF2-RAB5IF, TGM1, TGM2, TGM3, TGM4, TGM5, TGM6, TGS1, TH, THADA,
THAP1, THAP10, THAP11, THAP12, THAP2, THAP3, THAP4, THAP5, THAP6, THAP7, THAP8, THAP9, THBD, THBS1, THBS2, THBS3, THBS4, THEM4, THEM5, THEM6, THEMIS2, THNSL1, THNSL2, THOC1, THOC5,
THOC6, THOC7, THOP1, THPO, THRA, THRAP3, THRB, THRSP, THSD1, THSD4, THSD7A, THSD7B, THSD8, THTPA, THUMPD1, THUMPD2, THUMPD3, THY1, THYN1, TIA1, TIAL1, TIAM1, TIAM2, TICAM1, TICAM2,
TICRR, TIE1, TIFA, TIGAR, TIGD1, TIGD2, TIGD3, TIGD4, TIGD5, TIGD6, TIGD7, TIGIT, TIMCC, TIMELESS, TIMM10, TIMM10B, TIMM13, TIMM17A, TIMM17B, TIMM21, TIMM22, TIMM23B, TIMM29, TIMM44, TIMM50,
TIMM8A, TIMM8B, TIMM9, TIMMDC1, TIMP1, TIMP2, TIMP3, TIMP4, TINAGL1, TINCR, TINF2, TIPARP, TIPE1, TIPIN, TIPRL, TIRAP, TJAP1, TJP1, TJP2, TJP3, TK1, TK2, TKFC, TKT, TKTL1,
TKTL2, TLCD1, TLCD2, TLCD3A, TLCD3B, TLCD4, TLCD4-RWDD3, TLCD5, TLDC2, TLE1, TLE2, TLE3, TLE4, TLE5, TLE6, TLK1, TLK2, TLL2, TLN1, TLN2, TLNRD1, TLR1, TLR10, TLR3, TLR4,
TLR5, TLR6, TLX1, TLX2, TLX3, TM2D1, TM2D2, TM2D3, TM4SF1, TM4SF19, TM4SF4, TM4SF5, TM6SF1, TM6SF2, TM7SF2, TM7SF3, TM9SF1, TM9SF2, TM9SF3, TM9SF4, TMA16, TMA7, TMBIM1, TMBIM4, TMBIM6,
TMC1, TMC2, TMC4, TMC5, TMC6, TMC7, TMC8, TMCC1, TMCC2, TMCC3, TMCO1, TMCO4, TMCO5A, TMCO6, TMED1, TMED10, TMED2, TMED4, TMED5, TMED6, TMED7, TMED8, TMED9, TMEFF1, TMEFF2,
TMEM100, TMEM101, TMEM105, TMEM106A, TMEM106B, TMEM106C, TMEM107, TMEM108, TMEM109, TMEM11, TMEM114, TMEM115, TMEM116, TMEM117, TMEM119, TMEM120A, TMEM120B, TMEM121, TMEM121B, TMEM123, TMEM125, TMEM126A, TMEM126B, TMEM127, TMEM128,
TMEM129, TMEM130, TMEM131, TMEM131L, TMEM132A, TMEM132B, TMEM132D, TMEM132E, TMEM134, TMEM135, TMEM138, TMEM140, TMEM141, TMEM143, TMEM144, TMEM145, TMEM147, TMEM14A, TMEM14B, TMEM14C, TMEM150A, TMEM150B, TMEM150C, TMEM151A, TMEM151B,
TMEM154, TMEM158, TMEM160, TMEM161A, TMEM161B, TMEM163, TMEM164, TMEM165, TMEM167A, TMEM167B, TMEM168, TMEM169, TMEM17, TMEM170A, TMEM170B, TMEM171, TMEM175, TMEM176A, TMEM176B, TMEM177, TMEM178A, TMEM178B, TMEM179, TMEM179B, TMEM18,
TMEM181, TMEM182, TMEM183A, TMEM184A, TMEM184B, TMEM184C, TMEM185A, TMEM185B, TMEM186, TMEM187, TMEM191B, TMEM191C, TMEM192, TMEM198, TMEM200A, TMEM200B, TMEM200C, TMEM201, TMEM203, TMEM204, TMEM205, TMEM208, TMEM209, TMEM210, TMEM213,
TMEM214, TMEM215, TMEM216, TMEM217, TMEM218, TMEM219, TMEM220, TMEM221, TMEM222, TMEM223, TMEM229A, TMEM229B, TMEM230, TMEM231, TMEM232, TMEM233, TMEM234, TMEM235, TMEM237, TMEM238, TMEM238L, TMEM239, TMEM240, TMEM242, TMEM243,
TMEM244, TMEM245, TMEM247, TMEM248, TMEM25, TMEM250, TMEM253, TMEM254, TMEM255A, TMEM255B, TMEM256, TMEM256-PLSCR3, TMEM258, TMEM259, TMEM26, TMEM260, TMEM263, TMEM265, TMEM266, TMEM267, TMEM268, TMEM269, TMEM271, TMEM273, TMEM278,
TMEM33, TMEM35A, TMEM37, TMEM38A, TMEM38B, TMEM39A, TMEM39B, TMEM40, TMEM41A, TMEM41B, TMEM42, TMEM43, TMEM44, TMEM45A, TMEM47, TMEM50A, TMEM50B, TMEM51, TMEM52, TMEM52B, TMEM53, TMEM54, TMEM59, TMEM59L, TMEM60,
TMEM61, TMEM62, TMEM63A, TMEM63B, TMEM63C, TMEM64, TMEM65, TMEM67, TMEM68, TMEM69, TMEM70, TMEM71, TMEM72, TMEM74, TMEM74B, TMEM79, TMEM80, TMEM82, TMEM86A, TMEM86B, TMEM87A, TMEM87B, TMEM88, TMEM89, TMEM8B,
TMEM9, TMEM91, TMEM92, TMEM94, TMEM95, TMEM97, TMEM98, TMEM9B, TMF1, TMIE, TMIGD3, TMLHE, TMOD1, TMOD2, TMOD3, TMOD4, TMPO, TMPPE, TMPRSS11D, TMPRSS11E, TMPRSS11F, TMPRSS12, TMPRSS13, TMPRSS2, TMPRSS4,
TMPRSS6, TMPRSS9, TMSB10, TMSB15A, TMSB15B, TMSB4X, TMSB4Y, TMT1A, TMT1B, TMTC1, TMTC2, TMTC3, TMTC4, TMUB2, TMX2, TMX3, TMX4, TNC, TNFAIP1, TNFAIP2, TNFAIP3, TNFAIP8, TNFRSF10A, TNFRSF10B, TNFRSF10C,
TNFRSF10D, TNFRSF11A, TNFRSF11B, TNFRSF12A, TNFRSF13B, TNFRSF13C, TNFRSF14, TNFRSF17, TNFRSF18, TNFRSF19, TNFRSF1A, TNFRSF1B, TNFRSF21, TNFRSF25, TNFRSF4, TNFRSF6B, TNFRSF8, TNFRSF9, TNFSF10, TNFSF12, TNFSF13, TNFSF14, TNFSF15, TNFSF18, TNFSF4,
TNFSF9, TNIK, TNIP1, TNIP2, TNK1, TNK2, TNKS, TNKS2, TNN, TNNC1, TNNC2, TNNI1, TNNI2, TNNI3, TNNI3K, TNNT1, TNNT2, TNNT3, TNP2, TNPO1, TNPO2, TNPO3, TNRC18, TNRC6A, TNRC6B,
TNRC6C, TNS1, TNS2, TNS3, TNS4, TNXB, TOB1, TOB2, TOE1, TOGARAM1, TOGARAM2, TOLLIP, TOM1, TOM1L1, TOM1L2, TOMM20, TOMM20L, TOMM22, TOMM34, TOMM40, TOMM5, TOMM6, TOMM7, TONSL, TOP1,
TOP1MT, TOP2A, TOP2B, TOP3A, TOP3B, TOP6BL, TOPAZ1, TOPORS, TOR1A, TOR1AIP1, TOR1B, TOR2A, TOR3A, TOR4A, TOX, TOX2, TOX4, TP53, TP53AIP1, TP53BP1, TP53BP2, TP53I11, TP53I13, TP53I3, TP53INP1,
TP53INP2, TP53RK, TP53TG5, TP63, TP73, TPBG, TPBGL, TPCN1, TPCN2, TPD52, TPD52L1, TPD52L2, TPGS1, TPGS2, TPH2, TPI1, TPK1, TPM1, TPM2, TPM3, TPM4, TPMT, TPO, TPP1, TPP2,
TPPP, TPPP3, TPRA1, TPRG1, TPRG1L, TPRKB, TPRN, TPRX1, TPSG1, TPST1, TPST2, TPT1, TPTE, TRA2A, TRA2B, TRABD, TRABD2A, TRABD2B, TRAC, TRADD, TRAF1, TRAF2, TRAF3, TRAF3IP2, TRAF4,
TRAF5, TRAF6, TRAF7, TRAFD1, TRAIP, TRAJ17, TRAJ18, TRAJ19, TRAJ20, TRAJ21, TRAJ23, TRAJ24, TRAJ3, TRAJ31, TRAJ38, TRAJ4, TRAJ40, TRAJ41, TRAJ42, TRAJ43, TRAJ46, TRAJ47, TRAJ6, TRAJ7, TRAK1,
TRAK2, TRAM1, TRAM1L1, TRAM2, TRANK1, TRAP1, TRAPPC1, TRAPPC10, TRAPPC11, TRAPPC12, TRAPPC13, TRAPPC14, TRAPPC2, TRAPPC2B, TRAPPC2L, TRAPPC3, TRAPPC4, TRAPPC5, TRAPPC6A, TRAPPC6B, TRAPPC8, TRAPPC9, TRARG1, TRAV10, TRAV22,
TRAV26-1, TRAV30, TRAV36DV7, TRBC2, TRBJ2-3, TRBJ2-4, TRBJ2-5, TRBJ2-6, TRBJ2-7, TRBV11-1, TRBV13, TRBV14, TRBV18, TRBV25-1, TRBV5-3, TRBV5-7, TRBV6-5, TRBV6-8, TRBV7-4, TRBV7-6, TRDMT1, TREH, TREM2, TREML1, TREML2,
TRERF1, TREX1, TREX2, TRGJP1, TRGJP2, TRGV1, TRGV10, TRGV9, TRH, TRHDE, TRIAP1, TRIB1, TRIB2, TRIB3, TRIL, TRIM11, TRIM13, TRIM14, TRIM17, TRIM2, TRIM22, TRIM23, TRIM24, TRIM25, TRIM26,
TRIM27, TRIM28, TRIM29, TRIM3, TRIM31, TRIM32, TRIM33, TRIM35, TRIM36, TRIM37, TRIM39, TRIM4, TRIM40, TRIM41, TRIM44, TRIM45, TRIM46, TRIM47, TRIM5, TRIM50, TRIM52, TRIM55, TRIM56, TRIM58, TRIM59,
TRIM6, TRIM6-TRIM34, TRIM60, TRIM61, TRIM62, TRIM65, TRIM66, TRIM67, TRIM68, TRIM69, TRIM7, TRIM71, TRIM73, TRIM8, TRIM9, TRIML1, TRIML2, TRIO, TRIOBP, TRIP10, TRIP11, TRIP12, TRIP13, TRIP4, TRIP6,
TRIQK, TRIR, TRIT1, TRMO, TRMT1, TRMT10A, TRMT10B, TRMT10C, TRMT11, TRMT112, TRMT13, TRMT1L, TRMT2A, TRMT44, TRMT5, TRMT6, TRMT61A, TRMT61B, TRMT9B, TRMU, TRNAU1AP, TRNP1, TRNT1, TRO, TROAP,
TRPA1, TRPC1, TRPC3, TRPC4, TRPC4AP, TRPC6, TRPM1, TRPM2, TRPM3, TRPM4, TRPM5, TRPM6, TRPM7, TRPM8, TRPT1, TRPV1, TRPV2, TRPV3, TRPV4, TRPV5, TRPV6, TRRAP, TRUB1, TRUB2, TSACC,
TSC1, TSC2, TSC22D1, TSC22D2, TSC22D3, TSC22D4, TSEN15, TSEN2, TSEN34, TSEN54, TSFM, TSG101, TSGA10, TSHR, TSHZ1, TSHZ2, TSHZ3, TSKU, TSLIG1, TSLIG2, TSLIG3A, TSLIG3B, TSLIG3C, TSN, TSNARE1,
TSNAX, TSNAX-DISC1, TSNAXIP1, TSPAN1, TSPAN10, TSPAN11, TSPAN12, TSPAN14, TSPAN15, TSPAN16, TSPAN17, TSPAN18, TSPAN19, TSPAN2, TSPAN3, TSPAN31, TSPAN32, TSPAN33, TSPAN4, TSPAN5, TSPAN6, TSPAN7, TSPAN9, TSPEAR, TSPO,
TSPO2, TSPOAP1, TSPYL1, TSPYL2, TSPYL5, TSR1, TSR2, TSR3, TSSC4, TSSK2, TSSK3, TSSK6, TST, TSTD1, TSTD2, TTBK1, TTBK2, TTC1, TTC12, TTC13, TTC14, TTC16, TTC17, TTC19, TTC21A,
TTC21B, TTC22, TTC23, TTC23L, TTC24, TTC28, TTC29, TTC3, TTC31, TTC32, TTC33, TTC34, TTC38, TTC39A, TTC39B, TTC39C, TTC4, TTC5, TTC6, TTC7A, TTC7B, TTC8, TTC9, TTC9B, TTC9C,
TTF2, TTI1, TTI2, TTK, TTL, TTLL1, TTLL10, TTLL11, TTLL12, TTLL13, TTLL3, TTLL4, TTLL5, TTLL6, TTLL7, TTLL8, TTLL9, TTN, TTPA, TTPAL, TTR, TTYH1, TTYH2, TTYH3, TUB,
TUBA1B, TUBA1C, TUBA3C, TUBA3D, TUBA4A, TUBAL3, TUBB, TUBB1, TUBB2A, TUBB2B, TUBB3, TUBB4A, TUBB4B, TUBB6, TUBB8, TUBD1, TUBE1, TUBG1, TUBG2, TUBGCP2, TUBGCP3, TUBGCP4, TUBGCP5, TUBGCP6, TUFM,
TUFT1, TULP1, TULP2, TULP3, TULP4, TUNAR, TUSC1, TUSC2, TUSC3, TUT1, TUT4, TUT7, TVP23A, TVP23B, TVP23C, TWF1, TWF2, TWIST1, TWIST2, TWNK, TWSG1, TXLNA, TXLNB, TXLNG, TXN,
TXN2, TXNDC11, TXNDC12, TXNDC15, TXNDC16, TXNDC17, TXNDC5, TXNDC8, TXNDC9, TXNIP, TXNL1, TXNL4A, TXNL4B, TXNRD1, TXNRD2, TXNRD3, TYK2, TYMP, TYMS, TYR, TYRO3, TYROBP, TYSND1, TYW1, TYW1B,
TYW3, TYW5, TZMP1, U2AF1L4, U2AF2, U2SURP, UACA, UAP1, UAP1L1, UBA1, UBA2, UBA3, UBA5, UBA52, UBA6, UBA7, UBAC1, UBAC2, UBALD1, UBALD2, UBAP1, UBAP2, UBAP2L, UBASH3B, UBB,
UBC, UBE2A, UBE2B, UBE2C, UBE2D1, UBE2D2, UBE2D3, UBE2D4, UBE2E1, UBE2E2, UBE2E3, UBE2F, UBE2F-SCLY, UBE2G1, UBE2G2, UBE2H, UBE2I, UBE2J1, UBE2J2, UBE2K, UBE2L3, UBE2L5, UBE2L6, UBE2M, UBE2N,
UBE2O, UBE2Q1, UBE2Q2, UBE2R2, UBE2S, UBE2T, UBE2V1, UBE2V2, UBE2W, UBE2Z, UBE3A, UBE3B, UBE3C, UBE4A, UBE4B, UBFD1, UBIAD1, UBL3, UBL4A, UBL5, UBL7, UBN1, UBN2, UBP1, UBQLN1,
UBQLN2, UBQLN4, UBR1, UBR2, UBR3, UBR4, UBR5, UBR7, UBTD1, UBTD2, UBTF, UBXN1, UBXN11, UBXN2A, UBXN2B, UBXN4, UBXN6, UBXN7, UBXN8, UCHL3, UCHL5, UCK1, UCK2, UCKL1, UCMA,
UCN, UCN2, UCP2, UEVLD, UFD1, UFL1, UFM1, UFSP1, UFSP2, UGCG, UGDH, UGGT1, UGGT2, UGP2, UGT1A5, UGT1A6, UGT1A7, UGT1A9, UGT2B15, UGT2B17, UGT2B7, UGT3A2, UGT8, UHMK1, UHRF1,
UHRF2, UIMC1, ULBP1, ULBP2, ULBP3, ULK1, ULK2, ULK3, ULK4, UMAD1, UMODL1, UMPS, UNC119, UNC119B, UNC13A, UNC13B, UNC13D, UNC45A, UNC45B, UNC50, UNC5A, UNC5B, UNC5C, UNC5CL, UNC5D,
UNC79, UNC80, UNC93A, UNC93B1, UNCX, UNG, UNK, UNKL, UPB1, UPF1, UPF2, UPF3A, UPK1A, UPK1B, UPK2, UPK3A, UPK3B, UPK3BL1, UPP1, UPP2, UQCC1, UQCC2, UQCC3, UQCC4, UQCC5,
UQCC6, UQCR10, UQCR11, UQCRB, UQCRC1, UQCRC2, UQCRH, UQCRHL, UQCRQ, URB1, URB2, URGCP, URGCP-MRPS24, URI1, URM1, UROC1, UROD, UROS, USB1, USE1, USF2, USF3, USH1C, USH1G, USHBP1,
USO1, USP1, USP10, USP11, USP12, USP13, USP14, USP15, USP16, USP17L7, USP18, USP19, USP2, USP20, USP21, USP22, USP24, USP25, USP27X, USP28, USP29, USP3, USP30, USP31, USP32,
USP33, USP34, USP35, USP36, USP37, USP38, USP39, USP4, USP40, USP41P, USP42, USP43, USP44, USP46, USP47, USP48, USP49, USP5, USP53, USP54, USP6, USP6NL, USP7, USP8, USP9X,
USP9Y, USPL1, UST, UTF1, UTP11, UTP14A, UTP14C, UTP15, UTP18, UTP23, UTP25, UTP3, UTP4, UTP6, UTRN, UTS2B, UVRAG, UVSSA, UXS1, VAC14, VAMP1, VAMP2, VAMP3, VAMP4, VAMP5,
VAMP7, VAMP8, VANGL1, VANGL2, VAPA, VAPB, VARS1, VARS2, VASH1, VASH2, VASN, VASP, VAT1, VAT1L, VAV1, VAV2, VAV3, VAX2, VBP1, VCAM1, VCAN, VCF1, VCF2, VCL, VCP,
VCPIP1, VCPKMT, VDAC1, VDAC2, VDAC3, VDR, VEGFA, VEGFB, VEGFC, VENTX, VEPH1, VEZF1, VEZT, VGF, VGLL1, VGLL2, VGLL3, VGLL4, VHL, VIL1, VILL, VIM, VIPAS39, VIPR1, VIPR2,
VIRMA, VIT, VKORC1, VKORC1L1, VLDLR, VMA12, VMA21, VMA22, VMAC, VMP1, VNN3P, VOPP1, VPS11, VPS13A, VPS13B, VPS13C, VPS13D, VPS16, VPS18, VPS25, VPS26A, VPS26B, VPS26C, VPS28, VPS29,
VPS33A, VPS33B, VPS35, VPS35L, VPS36, VPS37A, VPS37B, VPS37C, VPS37D, VPS39, VPS41, VPS45, VPS4A, VPS4B, VPS51, VPS52, VPS53, VPS54, VPS72, VPS8, VPS9D1, VRK1, VRK2, VRK3, VRTN,
VSIG10, VSIG10L, VSIG2, VSIG8, VSIR, VSNL1, VSTM2A, VSTM2B, VSTM2L, VSTM4, VSTM5, VSX1, VSX2, VTA1, VTCN1, VTI1A, VTI1B, VTN, VWA1, VWA3A, VWA3B, VWA5B2, VWA7, VWA8, VWC2,
VWC2L, VWCE, VWDE, VWF, VXN, WAC, WAPL, WARS1, WARS2, WAS, WASF1, WASF2, WASF3, WASHC2A, WASHC2C, WASHC3, WASHC4, WASHC5, WASL, WBP1, WBP1L, WBP2, WBP2NL, WBP4, WDCP,
WDFY1, WDFY2, WDFY3, WDFY4, WDHD1, WDPCP, WDR1, WDR11, WDR12, WDR13, WDR17, WDR18, WDR19, WDR20, WDR24, WDR25, WDR26, WDR27, WDR3, WDR31, WDR33, WDR35, WDR36, WDR37, WDR38,
WDR4, WDR41, WDR43, WDR44, WDR45, WDR45B, WDR46, WDR47, WDR48, WDR5, WDR53, WDR54, WDR55, WDR59, WDR5B, WDR6, WDR62, WDR64, WDR7, WDR70, WDR72, WDR73, WDR74, WDR75, WDR76,
WDR77, WDR81, WDR82, WDR83, WDR83OS, WDR86, WDR87, WDR89, WDR90, WDR91, WDR97, WDSUB1, WDTC1, WEE1, WFDC1, WFDC12, WFDC2, WFDC3, WFDC5, WFIKKN1, WFIKKN2, WFS1, WHAMM, WHR1, WHRN,
WIF1, WIPF1, WIPF2, WIPF3, WIPI1, WIPI2, WIZ, WNK1, WNK2, WNK3, WNK4, WNT1, WNT10A, WNT10B, WNT11, WNT16, WNT2, WNT2B, WNT3, WNT3A, WNT4, WNT5A, WNT5B, WNT6, WNT7A,
WNT7B, WNT9A, WNT9B, WRAP53, WRAP73, WRN, WRNIP1, WSB1, WSB2, WSCD1, WSCD2, WT1, WTAP, WTIP, WWC1, WWC2, WWC3, WWOX, WWP1, WWP2, WWTR1, XAB2, XAF1, XAGE3, XBP1,
XDH, XG, XIAP, XIRP1, XIRP2, XKR4, XKR5, XKR6, XKR8, XKR9, XKRX, XPA, XPC, XPNPEP1, XPNPEP2, XPNPEP3, XPO1, XPO4, XPO5, XPO6, XPO7, XPOT, XPR1, XRCC1, XRCC2,
XRCC3, XRCC4, XRCC5, XRCC6, XRN1, XRN2, XRRA1, XTBD1, XXYLT1, XYLB, XYLT1, XYLT2, YAE1, YAF2, YAP1, YARS1, YARS2, YBEY, YBX1, YBX2, YBX3, YDJC, YEATS2, YEATS4, YES1,
YIF1A, YIF1B, YIPF1, YIPF2, YIPF3, YIPF4, YIPF5, YIPF6, YIPF7, YJEFN3, YJU2, YJU2B, YKT6, YLPM1, YME1L1, YOD1, YPEL1, YPEL2, YPEL3, YPEL5, YRDC, YTHDC1, YTHDC2, YTHDF1, YTHDF2,
YTHDF3, YWHAB, YWHAE, YWHAG, YWHAH, YWHAQ, YWHAZ, YY1, YY1AP1, ZACN, ZAP70, ZAR1, ZAR1L, ZBBX, ZBED1, ZBED11, ZBED2, ZBED3, ZBED4, ZBED5, ZBED6, ZBED8, ZBED8L, ZBP1, ZBTB1,
ZBTB10, ZBTB11, ZBTB12, ZBTB14, ZBTB16, ZBTB17, ZBTB18, ZBTB2, ZBTB20, ZBTB21, ZBTB22, ZBTB24, ZBTB25, ZBTB26, ZBTB3, ZBTB32, ZBTB33, ZBTB34, ZBTB35, ZBTB37, ZBTB38, ZBTB39, ZBTB4, ZBTB40, ZBTB41,
ZBTB42, ZBTB43, ZBTB44, ZBTB45, ZBTB46, ZBTB47, ZBTB48, ZBTB49, ZBTB5, ZBTB6, ZBTB7A, ZBTB7B, ZBTB7C, ZBTB8A, ZBTB8B, ZBTB9, ZC2HC1A, ZC2HC1C, ZC3H10, ZC3H11A, ZC3H11D, ZC3H12A, ZC3H12B, ZC3H12C, ZC3H12D,
ZC3H13, ZC3H14, ZC3H15, ZC3H18, ZC3H3, ZC3H4, ZC3H6, ZC3H7A, ZC3H7B, ZC3H8, ZC3HAV1, ZC3HAV1L, ZC4H2, ZCCHC13, ZCCHC14, ZCCHC17, ZCCHC2, ZCCHC24, ZCCHC3, ZCCHC4, ZCCHC7, ZCCHC8, ZCCHC9, ZCRB1, ZCWPW1,
ZCWPW2, ZDHHC1, ZDHHC11, ZDHHC11B, ZDHHC13, ZDHHC14, ZDHHC15, ZDHHC16, ZDHHC17, ZDHHC18, ZDHHC19, ZDHHC2, ZDHHC20, ZDHHC21, ZDHHC22, ZDHHC23, ZDHHC24, ZDHHC3, ZDHHC4, ZDHHC5, ZDHHC6, ZDHHC7, ZDHHC8, ZDHHC9, ZEB1,
ZEB2, ZER1, ZFAND1, ZFAND2A, ZFAND2B, ZFAND3, ZFAND4, ZFAND5, ZFAND6, ZFAT, ZFC3H1, ZFHX2, ZFHX3, ZFHX4, ZFP1, ZFP14, ZFP2, ZFP28, ZFP3, ZFP30, ZFP36, ZFP36L1, ZFP36L2, ZFP37, ZFP41,
ZFP42, ZFP62, ZFP64, ZFP69, ZFP69B, ZFP82, ZFP90, ZFP91, ZFP91-CNTF, ZFPL1, ZFPM1, ZFPM2, ZFR, ZFR2, ZFTA, ZFTRAF1, ZFX, ZFY, ZFYVE1, ZFYVE16, ZFYVE19, ZFYVE21, ZFYVE26, ZFYVE27, ZFYVE28,
ZFYVE9, ZG16B, ZGPAT, ZGRF1, ZHX1, ZHX1-C8orf76, ZHX2, ZHX3, ZIC1, ZIC2, ZIC3, ZIC4, ZIM2, ZIM3, ZKSCAN1, ZKSCAN2, ZKSCAN3, ZKSCAN4, ZKSCAN5, ZKSCAN7, ZKSCAN8, ZMAT2, ZMAT3, ZMAT5, ZMIZ1,
ZMIZ2, ZMPSTE24, ZMYM1, ZMYM2, ZMYM3, ZMYM4, ZMYM5, ZMYM6, ZMYND10, ZMYND11, ZMYND12, ZMYND15, ZMYND19, ZMYND8, ZNF10, ZNF100, ZNF101, ZNF106, ZNF114, ZNF117, ZNF12, ZNF121, ZNF132, ZNF133, ZNF134,
ZNF135, ZNF136, ZNF14, ZNF140, ZNF141, ZNF142, ZNF143, ZNF146, ZNF148, ZNF16, ZNF160, ZNF165, ZNF169, ZNF174, ZNF175, ZNF177, ZNF18, ZNF180, ZNF181, ZNF182, ZNF184, ZNF185, ZNF189, ZNF19, ZNF195,
ZNF197, ZNF2, ZNF20, ZNF200, ZNF202, ZNF207, ZNF211, ZNF212, ZNF213, ZNF214, ZNF215, ZNF217, ZNF219, ZNF221, ZNF227, ZNF229, ZNF23, ZNF230, ZNF232, ZNF233, ZNF235, ZNF236, ZNF239, ZNF24, ZNF248,
ZNF25, ZNF250, ZNF251, ZNF256, ZNF26, ZNF260, ZNF263, ZNF266, ZNF267, ZNF273, ZNF274, ZNF275, ZNF276, ZNF277, ZNF28, ZNF280B, ZNF280D, ZNF281, ZNF282, ZNF283, ZNF285, ZNF286A, ZNF287, ZNF292, ZNF296,
ZNF3, ZNF30, ZNF302, ZNF304, ZNF316, ZNF318, ZNF319, ZNF32, ZNF320, ZNF321P, ZNF322, ZNF324, ZNF324B, ZNF326, ZNF329, ZNF331, ZNF333, ZNF334, ZNF335, ZNF337, ZNF33B, ZNF34, ZNF341, ZNF343, ZNF345,
ZNF346, ZNF35, ZNF354A, ZNF354B, ZNF354C, ZNF358, ZNF362, ZNF365, ZNF366, ZNF367, ZNF37A, ZNF382, ZNF383, ZNF384, ZNF385A, ZNF385B, ZNF385C, ZNF385D, ZNF391, ZNF394, ZNF395, ZNF396, ZNF397, ZNF398, ZNF407,
ZNF408, ZNF41, ZNF410, ZNF414, ZNF415, ZNF418, ZNF419, ZNF420, ZNF423, ZNF425, ZNF426, ZNF428, ZNF432, ZNF433, ZNF436, ZNF438, ZNF439, ZNF44, ZNF440, ZNF441, ZNF442, ZNF443, ZNF444, ZNF445, ZNF446,
ZNF449, ZNF45, ZNF451, ZNF454, ZNF460, ZNF461, ZNF462, ZNF467, ZNF468, ZNF469, ZNF470, ZNF471, ZNF473, ZNF474, ZNF48, ZNF480, ZNF483, ZNF484, ZNF485, ZNF487, ZNF488, ZNF490, ZNF491, ZNF493, ZNF496,
ZNF497, ZNF500, ZNF501, ZNF503, ZNF506, ZNF507, ZNF510, ZNF511, ZNF511-PRAP1, ZNF512B, ZNF513, ZNF514, ZNF516, ZNF517, ZNF518A, ZNF518B, ZNF519, ZNF521, ZNF524, ZNF525, ZNF526, ZNF527, ZNF528, ZNF529, ZNF530,
ZNF532, ZNF536, ZNF540, ZNF541, ZNF543, ZNF544, ZNF546, ZNF547, ZNF548, ZNF549, ZNF550, ZNF551, ZNF552, ZNF554, ZNF555, ZNF556, ZNF557, ZNF558, ZNF559, ZNF561, ZNF562, ZNF563, ZNF564, ZNF565, ZNF566,
ZNF567, ZNF568, ZNF569, ZNF57, ZNF570, ZNF571, ZNF572, ZNF575, ZNF576, ZNF577, ZNF578, ZNF579, ZNF580, ZNF581, ZNF582, ZNF583, ZNF584, ZNF585A, ZNF585B, ZNF586, ZNF587, ZNF587B, ZNF589, ZNF592, ZNF593,
ZNF594, ZNF598, ZNF600, ZNF605, ZNF606, ZNF607, ZNF609, ZNF610, ZNF611, ZNF613, ZNF614, ZNF615, ZNF616, ZNF618, ZNF619, ZNF620, ZNF621, ZNF622, ZNF623, ZNF624, ZNF625, ZNF625-ZNF20, ZNF627, ZNF628, ZNF629,
ZNF630, ZNF638, ZNF639, ZNF641, ZNF644, ZNF646, ZNF652, ZNF653, ZNF654, ZNF655, ZNF658, ZNF664, ZNF665, ZNF667, ZNF668, ZNF669, ZNF670, ZNF670-ZNF695, ZNF671, ZNF672, ZNF675, ZNF677, ZNF680, ZNF682, ZNF683,
ZNF684, ZNF687, ZNF688, ZNF689, ZNF69, ZNF691, ZNF692, ZNF696, ZNF697, ZNF699, ZNF7, ZNF70, ZNF701, ZNF703, ZNF704, ZNF705A, ZNF705EP, ZNF706, ZNF707, ZNF708, ZNF709, ZNF71, ZNF710, ZNF713, ZNF714,
ZNF717, ZNF718, ZNF721, ZNF727, ZNF729, ZNF730, ZNF732, ZNF735, ZNF736, ZNF74, ZNF740, ZNF746, ZNF747, ZNF749, ZNF750, ZNF75A, ZNF75D, ZNF76, ZNF761, ZNF763, ZNF764, ZNF765, ZNF766, ZNF768, ZNF77,
ZNF770, ZNF771, ZNF772, ZNF773, ZNF774, ZNF775, ZNF776, ZNF777, ZNF778, ZNF780A, ZNF780B, ZNF781, ZNF782, ZNF783, ZNF784, ZNF785, ZNF786, ZNF787, ZNF788P, ZNF789, ZNF79, ZNF790, ZNF791, ZNF792, ZNF793,
ZNF799, ZNF8, ZNF800, ZNF804A, ZNF804B, ZNF805, ZNF808, ZNF813, ZNF814, ZNF816, ZNF821, ZNF823, ZNF827, ZNF829, ZNF83, ZNF830, ZNF835, ZNF836, ZNF837, ZNF839, ZNF84, ZNF841, ZNF843, ZNF844, ZNF845,
ZNF846, ZNF85, ZNF852, ZNF853, ZNF860, ZNF862, ZNF865, ZNF875, ZNF879, ZNF880, ZNF888, ZNF891, ZNF90, ZNF91, ZNF92, ZNF98, ZNF99, ZNFX1, ZNG1B, ZNHIT1, ZNHIT2, ZNHIT3, ZNHIT6, ZNRD2, ZNRF1,
ZNRF2, ZNRF3, ZP1, ZP2, ZP3, ZPBP, ZPBP2, ZPR1, ZRANB2, ZRANB3, ZRSR2, ZSCAN1, ZSCAN10, ZSCAN12, ZSCAN16, ZSCAN18, ZSCAN2, ZSCAN20, ZSCAN21, ZSCAN22, ZSCAN25, ZSCAN26, ZSCAN29, ZSCAN30, ZSCAN31,
ZSCAN32, ZSCAN5A, ZSCAN9, ZSWIM2, ZSWIM3, ZSWIM4, ZSWIM6, ZSWIM7, ZSWIM8, ZSWIM9, ZUP1, ZW10, ZWILCH, ZWINT, ZXDA, ZXDB, ZXDC, ZYG11A, ZYG11B, ZYX, ZZEF1, ZZZ3
